Organism: Homo sapiens
Source: ChEA3 tissue library, upper GI
Content: genes co-expressed with the factor in samples of this tissue

Co-expressed genes (300):
LRRC4, DNAJC5, HTT, TMEM94, TP53AIP1, PIP5K1C, MMRN2, TANC1, MAP7D1, SGPP2, SEMA4B, SLC2A10, TP53INP2, TFCP2L1, ACAP3, MAPKAPK2, ZBTB7C, KIF1C, PLEKHA7, DVL1, SNX33, GCSAM, SBNO2, ARSB, ASXL2,
VDR, OSGIN1, SBF1, MAP3K10, RP11-152F13.13, TRAF3, DAB2IP, SAP30L, RARG, EWSR1, IPO4, ZNF710, EIF4EBP2, SLC7A1, KLF13, ZBTB7B, RP11-1212A22.1, MGAT4B, ADAM15, BLTP2, PLXNA1, SLC75A1, KREMEN1, ADGRE4P, CAPN2,
SLC9A8, SPSB1, NBEAL2, NME5, NDST1, GAS2L1, CD164L2, DRC4, BORCS8-MEF2B, MAPK13, CEP170B, FOSL2, BCL2L2, SPATA31H1, ACTN4, SUSD6, MICALL1, USP43, BAX, SLC4A11, MFSD6, NCR3LG1, SOWAHB, PDXK, C6orf132,
SEMA3F, SCAP, ILRUN, CDC42BPG, FHL5, CCDC85C, OCRL, PARP9, DUSP7, SLC71A2, SPPL2B, RPSAP9, TST, TTLL11, LLGL1, PTRH1, GRB10, TESK2, AHNAK2, FBRS, PSD4, BICD2, PERP, GUCD1, ACO2,
QSOX1, SACK1F, TAF1C, PLEKHG6, DAG1, SLFNL1, ANXA11, STK40, AMBRA1, RNF31, SLC22A23, ESRRA, RP11-175P19.2, NCOR2, RP11-21M7.2, ABCC10, SLC66A2, SLC16A6P1, NTAN1P2, BEST4, AKT1, RP11-481N16.1, C22orf23, BTBD2, ARHGEF11,
AVEN, GPR107, TRIM25, MAP3K9, NACC1, MGAT1, HRNR, RASAL1, EPHA2, DENND11, DUSP3, CASTOR2, PLXNB2, CYP2J2, ATP6V0A4, MAFK, PPP6R1, TMEM174, ELOVL1, TGFBRAP1, DNAAF1, TMEM181, PTGS1, CYB561D1, LRP10,
CCDC17, ZNF859P, SRP68, KDM5C, UBE4B, CIB4, PCDH1, H4C16, ARHGAP45, HSPE1P25, MAN1B1, CAMTA2, CFAP91, MAPK15, NPM1P52, AKT1S1, SETP5, AC026348.1, PDCL3P4, MIEF1, TMEM190, GYS1, A4GALT, SRPRA, RSPH10B,
ZNF460, ALPK3, FOXK1, RUNX1, RP11-229A12.2, TSC2, NECTIN1, RP11-347J14.4, CFAP157, LTB4R, P2RY2, EPB41L4B, CFAP47, ANO7L1, ZZEF1, PRMT3, EDEM1, KBTBD4, SPATA20, DOK7, SELPLG, TMEM129, RPS6KA4, ATP2A2, CMTM4,
KATNBL1P6, LTBR, GRAMD4, EML3, NACC2, ZNF219, CAMSAP1, TPSB2, ERF, TBC1D16, ADGB, ENTPD7, N4BP3, PKD1, LRRC71, TAS1R3, SACK1G, ZNF878, BPNT2, MEGF8, CENPB, HIPK2, RP11-175B9.2, ITGB3, LRRIQ1,
KDM2A, RP11-177C12.1, CLDN9, C6orf62, CELSR2, PFAS, CDC42BPB, CTSD, DOCK6, HSPB8, TBC1D9B, DNAH7, RP11-958N24.1, EPHX1, SLC27A2, TNFRSF17, PARP10, CDH16, ARFGEF2, SH3D19, DPP9, RPL3, IPO13, LRP1, CUL9,
LRWD1, GNA15, HS3ST3A1, MINK1, NHSL3, KMT2B, CLIC3, MPRIP, DLST, MAPK8IP3, CUX1, ALDH4A1, RAVER1, CYP2D6, CLPB, ANKS6, TXLNA, MGAT5, FHIP1A, CST6, POLG, ANKRD52, SLCO2A1, GRN, DDX23,
BTF3P7, PROM2, CCDC71, PTPRF, ZBBX, MGRN1, EP400, RNF183, FAM209A, TMEM63B, BAIAP2L1, UST, LRRC10B, ZGPAT, FBXW5, ZCCHC14, GCAT, HS6ST1P1, ZMYM2, PDP1, MAN2C1, GDF7, FAM156B, ACTL10, MYO1E

Transcription factor: ZNF672 (zinc finger protein 672)
